Set: TG(24:1(15Z)/20:4(8Z,11Z,14Z,17Z)/20:5(5Z,8Z,11Z,14Z,17Z))
Species: Homo sapiens
Database: Harmonizome dataset HMDB Metabolites of Enzymes
Link: http://www.hmdb.ca/metabolites/HMDB52329
Set type: metabolite
Association: protein-metabolite associations by manual literature curation
Measurement: association by literature curation

Genes (34):
CEL, LIPA, LPL, CPT2, CES1, CD36, P4HB, APOA5, APOC3, DGAT1, MGLL, PNLIPRP1, MTTP, LIPE, PNPLA3, APOB, APOA1, LIPC, CPT1B, APOA4, PNPLA4, PNLIP, MOGAT2, MOGAT3, PLB1,
DGAT2, CETP, CPT1A, SLC27A1, APOE, LIPG, LIPF, PNLIPRP2, MOGAT1
